CCK-PGI Del iModulon
Escherichia coli K-12 MG1655, iModulonDB, dataset precise1k

Function: Unknown
Category: Uncharacterized
Method: independent component analysis of an RNA expression compendium
Expression variance explained: 0.07%

Member genes:
- intR (b1345): Rac prophage; putative integrase [Replication, recombination and repair]
- xisR (b1346): Rac prophage; excisionase [Function unknown]
- rcbA (b1347): Rac prophage; double-strand break reduction protein [Translation, ribosomal structure and biogenesis]
- racR (b1356): Rac prophage; DNA-binding transcriptional repressor RacR [Transcription]
- ydaS (b1357): Rac prophage; toxin YdaS [Function unknown]
- ydaT (b1358): Rac prophage; protein YdaT [Function unknown]
- ydaU (b1359): Rac prophage; DUF1376 domain-containing protein YdaU [Function unknown]
- ydaV (b1360): Rac prophage; putative ATP-binding protein YdaV [RNA processing and modification]
- ydaW (b1361): Rac prophage; putative uncharacterized protein YdaW [Transcription]
- trkG (b1363): Rac prophage; K(+) transporter TrkG [Inorganic ion transport and metabolism]
- ydaY (b1366): Rac prophage; putative uncharacterized protein YdaY
- yedX (b1970): hydroxyisourate hydrolase/transthyretin-related protein [Nucleotide transport and metabolism]
- sthA (b3962): soluble pyridine nucleotide transhydrogenase [Energy production and conversion]
- ysaB (b4553): putative lipoprotein YsaB [Function unknown]
- ynaM (b4744): Rac prophage; protein YnaM
